Gene set: mnx1
Species: Homo sapiens
Database: Harmonizome dataset GeneRIF Biological Term Annotations
Description: motor neuron and pancreas homeobox 1. This gene encodes a nuclear protein, which contains a homeobox domain and is a transcription factor. Mutations in this gene result in Currarino syndrome, an autosomic dominant congenital malformation. Alternatively spliced transcript variants encoding different isoforms have been found for this gene. [provided by RefSeq, Sep 2009] (NCBI Entrez Gene Database, 3110)
Set type: biological term
Association: gene-biological term associations from literature-supported statements describing functions of genes
Measurement: association by literature curation

Genes (2):
- NKX2-2 (NK2 homeobox 2)
- MNX1 (motor neuron and pancreas homeobox 1)
